acetylcholine metabolic process (GO:0008291)
Caenorhabditis elegans, WormEnrichr library GO Biological Process AutoRIF Predicted zscore

Set type: genes predicted for the term from their co-expression with genes already linked to it

Genes (200):
pde-3 cest-19 pdf-1 flp-1 marc-5 cah-6 twk-17 nssp-60 qui-1 pll-1 dmsr-1 lim-9 unc-41 kcnl-1 tax-6 pde-4 snt-1 nep-11 tag-180 lgc-46 ckr-2 fmil-1 egl-8 frpr-9 T13H5.1
seb-3 lge-1 nep-21 pghm-1 rbf-1 shl-1 eat-4 cah-2 F20D6.8 daf-37 jph-1 ubc-17 npr-7 exp-2 C03H5.6 ptp-3 gpa-7 unc-13 gpcp-1 jnk-1 T12A7.2 dgk-1 lev-10 rhgf-1 C29H12.6
nhr-1 F28E10.1 ptl-1 unc-10 hif-1 arcp-1 sad-1 atln-2 tbc-8 tbc-16 ccb-1 amt-3 ncx-4 tmc-1 arrd-17 unc-14 ZK265.7 glb-25 unc-7 T28D6.4 sol-1 F21D12.3 sng-1 sipa-1 unc-43
pdfr-1 kvs-3 unc-77 unc-17 H01G02.3 F54G2.1 W05H12.1 cho-1 arrd-6 VM106R.1 frm-3 C26D10.6 ZC581.9 inx-1 rgs-6 mec-1 gbb-2 twk-43 rab-3 dyn-1 egl-21 slo-1 npr-2 plc-1 glc-3
rpy-1 nrx-1 dgk-5 snt-3 unc-80 flp-9 unc-25 unc-104 olrn-1 npr-3 tom-1 syd-1 lgc-56 rimb-1 ida-1 DH11.5 pitp-1 mfsd-6 frm-8 clip-1 aat-5 nep-26 ilcr-1 tpa-1 camt-1
twk-2 F10E7.9 cpna-5 nssp-70 F32B5.7 sul-2 T28D6.5 mpz-1 H10E21.5 nca-2 glr-5 dop-2 tyra-3 cab-1 acy-2 cal-4 glb-24 egl-2 abts-3 sue-1 dop-1 sbt-1 sto-2 unc-1 lgc-39
unc-79 gar-2 srsy-2 F54C9.7 F54E4.3 nlp-13 gbb-1 dmsr-8 dyc-1 bug-1 acy-1 slo-2 unc-58 Y54G2A.26 dgk-3 kin-2 nlp-18 aex-3 gar-1 nlp-14 K05F1.6 nrsn-1 jip-1 cmk-1 snt-4
lec-3 egl-19 unc-103 clh-2 unc-18 prhg-1 rga-6 kin-1 cha-1 unc-2 unc-9 nlp-8 cdka-1 madd-4 daf-5 pde-1 F19C6.3 shk-1 mgl-3 trp-2 unc-36 dop-5 ssr-2 trk-1 avr-14
